# common variable immunodeficiency 14

Organism: Rattus norvegicus
Source: Alliance of Genome Resources disease annotations
Evidence codes: IEA electronic annotation

A common variable immunodeficiency that has material basis in heterozygous mutation in the IRF2BP2 gene on chromosome 1q42.

Associated genes (1):
- Irf2bp2 (interferon regulatory factor 2 binding protein 2): implicated via orthology, IEA based on IRF2BP2 (Hsa)

Identifier: DOID:0081156
Synonyms: CVID14; IRF2BP2-RELATED CONDITION
Parent terms: is a autosomal dominant disease; is a common variable immunodeficiency
